# PDCD10

Organism: Homo sapiens
Source: miEAA, NPInter mature

microRNAs (120):
- hsa-miR-3143
- hsa-miR-16-1-3p
- hsa-miR-450b-3p
- hsa-miR-181a-2-3p
- hsa-miR-526b-3p
- hsa-miR-3171
- hsa-miR-577
- hsa-miR-190a-5p
- hsa-miR-200b-3p
- hsa-miR-103a-2-5p
- hsa-miR-498-5p
- hsa-miR-4310
- hsa-miR-424-3p
- hsa-miR-4327
- hsa-miR-203a-3p
- hsa-miR-340-3p
- hsa-miR-32-3p
- hsa-miR-196a-3p
- hsa-miR-2053
- hsa-miR-323b-3p
- hsa-miR-552-3p
- hsa-miR-188-3p
- hsa-miR-30a-3p
- hsa-miR-488-3p
- hsa-miR-30e-3p
- hsa-miR-548d-3p
- hsa-miR-891b
- hsa-miR-196b-3p
- hsa-miR-29c-3p
- hsa-miR-107
- hsa-miR-654-3p
- hsa-miR-381-3p
- hsa-miR-34b-3p
- hsa-miR-380-3p
- hsa-miR-1227-3p
- hsa-miR-653-5p
- hsa-miR-4277
- hsa-miR-145-3p
- hsa-miR-452-3p
- hsa-miR-582-3p
- hsa-miR-656-3p
- hsa-miR-16-2-3p
- hsa-miR-513a-3p
- hsa-miR-7-1-3p
- hsa-miR-1279
- hsa-miR-4261
- hsa-miR-588
- hsa-miR-141-3p
- hsa-miR-216b-5p
- hsa-miR-432-3p
- hsa-miR-497-3p
- hsa-miR-4252
- hsa-miR-496
- hsa-miR-323a-3p
- hsa-miR-1827
- hsa-miR-15a-3p
- hsa-miR-466
- hsa-miR-548l
- hsa-miR-15b-3p
- hsa-miR-1253
- hsa-miR-7-2-3p
- hsa-miR-142-3p
- hsa-miR-5688
- hsa-miR-138-2-3p
- hsa-miR-26a-2-3p
- hsa-miR-26b-3p
- hsa-miR-3163
- hsa-miR-600
- hsa-miR-873-5p
- hsa-miR-3065-3p
- hsa-miR-506-3p
- hsa-miR-4251
- hsa-miR-411-3p
- hsa-miR-205-3p
- hsa-miR-561-3p
- hsa-miR-1301-3p
- hsa-miR-21-3p
- hsa-miR-655-3p
- hsa-miR-30b-3p
- hsa-miR-449c-3p
- hsa-miR-195-3p
- hsa-miR-30c-1-3p
- hsa-miR-494-3p
- hsa-miR-124-3p
- hsa-miR-545-3p
- hsa-miR-29a-3p
- hsa-miR-200c-3p
- hsa-miR-1284
- hsa-miR-449b-3p
- hsa-miR-362-3p
- hsa-miR-1184
- hsa-miR-302c-3p
- hsa-miR-200a-3p
- hsa-miR-300
- hsa-miR-449a
- hsa-miR-589-3p
- hsa-miR-96-3p
- hsa-miR-34a-3p
- hsa-miR-18a-3p
- hsa-miR-1297
- hsa-miR-944
- hsa-miR-532-3p
- hsa-miR-29b-2-5p
- hsa-miR-431-3p
- hsa-miR-4465
- hsa-miR-34c-3p
- hsa-miR-429
- hsa-miR-379-3p
- hsa-miR-940
- hsa-miR-576-3p
- hsa-miR-3145-3p
- hsa-miR-338-3p
- hsa-miR-30d-3p
- hsa-miR-2115-3p
- hsa-miR-105-3p
- hsa-miR-4315
- hsa-miR-495-3p
- hsa-miR-3120-3p
- hsa-miR-1305
- hsa-miR-384
